ZNF536 (zinc finger protein 536)
Homo sapiens, DoRothEA, low-confidence levels D and E

Confidence scale: A (highest, curated) to E (lowest, predicted from motifs or co-expression)

Confidence E, positive mode of regulation (309):
ABCA2, ABCB4, ABCC8, ABCG2, ABCG4, ADAM23, ADAMTS19, ADAMTSL5, ADGRB3, ADGRG6, ADGRL3, AJAP1, ALDH1A1, ANGPTL7, ANK2, ANK3, APLP1, ARHGEF10, ARSL, ART3, ASPA, ASTN2, ATP1A2, B4GALNT1, B4GAT1,
BCHE, BMP8B, BRSK1, C1QTNF2, C3orf70, CACNA1D, CACNB4, CADM1, CADM2, CADM3, CADM4, CADPS, CDH19, CDH2, CDH6, CECR2, CELSR2, CERS1, CHL1, CHST9, CLDN19, CMTM5, CNNM1, CNTFR, CNTN1,
CNTN2, COL28A1, COL4A6, COL9A1, COL9A3, COLGALT2, CSDC2, CSGALNACT1, CTNNA2, CTNNA3, CTNND2, CTXND1, CYP27C1, DAB1, DACT3, DBNDD2, DCLK1, DENND2A, DGKG, DHH, DIPK1C, DKK3, DLX1, DNAJC6, DRC1,
DRP2, DTNA, EFS, ELFN2, ELMO1, EMILIN3, ENTPD2, EPB41L2, EPHA3, EPHA5, EPN2, ERBB3, EXTL1, F10, FAT3, FBLN2, FEZ1, FHOD3, FIGN, FLRT3, FMN2, FMNL3, FOXD1, FOXD3, FOXL1,
FRMD5, FRRS1L, FRY, FSTL5, GALNT17, GAS7, GCGR, GDF10, GFRA3, GJC3, GLI1, GNAO1, GNG2, GPM6A, GPM6B, GPR173, GPR37L1, GRIA3, GRIK2, GRIK3, GRIK5, GSN, HEPACAM, HEPH, HEY2,
HKDC1, HSPA12A, IGSF1, IGSF11, INSC, ITGA8, ITGB4, ITGB8, ITIH3, KANK4, KCNA2, KCNA5, KCNH2, KCNH8, KCNJ3, KCNMB1, KCNMB4, KIF1A, KIF5A, KIRREL3, L1CAM, LCNL1, LGI1, LGI3, LGI4,
LMTK1, LRRC7, LRRTM1, LSMEM2, LTBP4, LYPD6, MAG, MAL, MATN2, MCHR1, MEGF10, MEGF9, MKRN3, MLIP, MPZ, MT3, MYO3A, MYOC, MYOCD, MYOT, NAP1L3, NCAM1, NCAM2, NCMAP, NCS1,
NDST3, NES, NFATC2, NIM1K, NKAIN2, NKAIN4, NLGN3, NLGN4X, NOS1, NR1H4, NRN1, NRXN1, NRXN3, NTF3, NTM, NTN1, NTRK2, NTRK3, OGDHL, OPCML, OTOGL, P2RX7, P2RY14, PAQR6, PCDH10,
PCDH7, PCSK2, PDZD2, PDZD4, PGM5, PGR, PKIA, PLAT, PLEKHB1, PLN, PLP1, PLPPR4, PLXNB3, PMP2, PNCK, POLR2F, POU3F1, POU3F2, PPP2R2B, PRDM16, PREX2, PRIMA1, PRX, PTCHD1, PTK2,
PTN, PTPN5, PTPRZ1, RANBP3L, RASGEF1C, RASL12, REEP1, RELN, RXRG, S100B, SBSPON, SCN2B, SCN7A, SCRG1, SEMA3B, SEMA3D, SEMA7A, SEPTIN3, SERPINA5, SFRP5, SGCA, SGSM1, SH3TC2, SHC4, SHISA6,
SHISA9, SHROOM3, SLC17A7, SLC22A17, SLC25A48, SLC35F1, SLC5A7, SLITRK2, SLITRK6, SMIM10, SMIM10L2B, SMIM43, SNCA, SORCS1, SORCS2, SORCS3, SOX2, SOX8, SPMIP5, SRCIN1, SRL, ST6GALNAC2, ST6GALNAC5, STARD9, STOX2,
STXBP5L, SV2A, SV2B, SYNDIG1, SYT14, TAFA5, TCEAL2, TCEAL7, TENM2, TENM3, TFAP2A, TMEM132B, TMEM200B, TMEM255A, TMEM71, TMOD2, TOX, TRABD2B, TRDN, TSPAN11, TSPAN15, TSPAN8, TTC28, TTLL7, TTYH1,
TTYH2, TUB, TUBB4A, UNC13C, VSTM4, XKR4, ZEB2, ZNF385B, ZNF711
